# apoptotic chromosome condensation

Organism: Canis lupus familiaris
Source: Gene Ontology annotations
Aspect: biological process
Evidence codes: IEA electronic annotation

The compaction of chromatin during apoptosis.

Genes annotated directly (2):
- ERN2 (endoplasmic reticulum to nucleus signaling 2): involved in, IEA
- TOP2A (DNA topoisomerase II alpha): involved in, IEA

Identifier: GO:0030263
Synonyms: pyknosis
Parent terms: is a chromosome condensation; part of apoptotic nuclear changes
